Organism: Homo sapiens
Source: Alliance of Genome Resources disease annotations
Evidence codes: IAGP association of genotype and phenotype

Associated genes (1):
- MRPL12 (mitochondrial ribosomal protein L12): implicated, IAGP

Disease: combined oxidative phosphorylation deficiency 45
A combined oxidative phosphorylation deficiency that has material basis in homozygous or compound heterozygous mutation in the MRPL12 gene on chromosome 17q25.3.
Identifier: DOID:0112113
Synonyms: COXPD45; MRPL12-RELATED CONDITION
Parent terms: is a autosomal recessive disease; is a combined oxidative phosphorylation deficiency
